# Antioxidants

Organism: Homo sapiens
Source: Enrichr library PhenGenI Association 2021
Set type: genes mapped to variants associated with a trait
Resource: https://www.ncbi.nlm.nih.gov/gap/phegeni

Genes (26):
- PCSK2 (proprotein convertase subtilisin/kexin type 2)
- C16orf96 (chromosome 16 open reading frame 96)
- KRT8P16 (keratin 8 pseudogene 16)
- ADAM24P (ADAM metallopeptidase domain 24, pseudogene)
- NALF1 (NALCN channel auxiliary factor 1)
- PPIAP24 (peptidylprolyl isomerase A pseudogene 24)
- RHOT1 (ras homolog family member T1)
- MIR1302-7 (microRNA 1302-7)
- LINC02900 (long independently transcribed non-coding RNA 2900)
- CHCHD3P1 (coiled-coil-helix-coiled-coil-helix domain containing 3 pseudogene 1)
- UNC5B (unc-5 netrin receptor B)
- ZNF516 (zinc finger protein 516)
- MPP7 (MAGUK p55 scaffold protein 7)
- VN2R3P (vomeronasal 2 receptor 3, pseudogene)
- MTMR7 (myotubularin related protein 7)
- AGAP1 (ArfGAP with GTPase domain, ankyrin repeat and PH domain 1)
- HNRNPA1P38 (heterogeneous nuclear ribonucleoprotein A1 pseudogene 38)
- SPAG16 (sperm associated antigen 16)
- RNF2 (ring finger protein 2)
- SMIM21 (small integral membrane protein 21)
- PITX1-AS1 (PITX1 antisense RNA 1)
- SH3BP4 (SH3 domain binding protein 4)
- PCBD1 (pterin-4 alpha-carbinolamine dehydratase 1)
- MYO3B (myosin IIIB)
- PKD2L1 (polycystin 2 like 1, transient receptor potential cation channel)
- YWHABP1 (tyrosine 3-monooxygenase/tryptophan 5-monooxygenase activation protein beta pseudogene 1)
